Phenotype: Hypoplastic pubic ramus
Species: Homo sapiens
Database: Human Phenotype Ontology gene annotations
Description: Underdevelopment of a ramus (branch) of the pubic bone.
Identifier: HP:0008830
Synonyms: Hypoplastic pubic rami
Parent terms: is a Hypoplastic pubic bone
Child terms with annotated genes: Inferior pubic ramus hypoplasia (1)

Genes with this phenotype in their diseases (6):
- CTBP1 (C-terminal binding protein 1): Wolf-Hirschhorn syndrome (ORPHA:280, frequent)
- NSD2 (nuclear receptor binding SET domain protein 2): Wolf-Hirschhorn syndrome (ORPHA:280, frequent)
- NELFA (negative elongation factor complex member A): Wolf-Hirschhorn syndrome (ORPHA:280, frequent)
- PIGG (phosphatidylinositol glycan anchor biosynthesis class G (EMM blood group)): Wolf-Hirschhorn syndrome (ORPHA:280, frequent)
- LETM1 (leucine zipper and EF-hand containing transmembrane protein 1): Wolf-Hirschhorn syndrome (ORPHA:280, frequent)
- CPLX1 (complexin 1): Wolf-Hirschhorn syndrome (ORPHA:280, frequent)

Further genes annotated to more specific terms (1):
- KAT6B (lysine acetyltransferase 6B)
